GO term: JAK pathway signal transduction adaptor activity
Species: Homo sapiens
Database: Gene Ontology annotations
Description: The binding activity of a molecule that brings together two molecules of the JAK signal transduction pathway, permitting them to function in a coordinated way.
Identifier: GO:0008269
Parent terms: is a signaling adaptor activity
Aspect: molecular function
Evidence codes: IDA direct assay; TAS traceable author statement

Genes annotated directly (3):
- IFNAR1 (interferon alpha and beta receptor subunit 1): enables, TAS (has input TYK2; has input STAT1; directly positively regulates non-membrane spanning protein tyrosine kinase activity) PMID:34813358; IDA (part of cell surface receptor signaling pathway via JAK-STAT; has input TYK2; has input STAT2; directly positively regulates non-membrane spanning protein tyrosine kinase activity) PMID:8605876
- IFNAR2 (interferon alpha and beta receptor subunit 2): enables, TAS (has input JAK1; has input STAT1; directly positively regulates non-membrane spanning protein tyrosine kinase activity) PMID:34813358
- SOCS2 (suppressor of cytokine signaling 2): enables, TAS PMID:9266833
